Symptoms involving cardiovascular system
Homo sapiens, Enrichr library PheWeb 2019

Set type: genes mapped to variants associated with a trait
Resource: http://pheweb.sph.umich.edu/

Genes (19):
- PALS2 (protein associated with LIN7 2, MAGUK p55 family member)
- AC016722.2
- CDH13 (cadherin 13)
- TIAM1 (TIAM Rac1 associated GEF 1)
- NOAZFP (nucleolar atypical zinc finger)
- RNF144B (ring finger protein 144B)
- DMRTA1 (DMRT like family A1)
- GRAMD4 (GRAM domain containing 4)
- POU2AF1 (POU class 2 homeobox associating factor 1)
- CD47 (CD47 molecule)
- AFF3 (ALF transcription elongation factor 3)
- GPC5 (glypican 5)
- CD96 (CD96 molecule)
- TMEM132B (transmembrane protein 132B)
- TAFA5 (TAFA chemokine like family member 5)
- PTN (pleiotrophin)
- DPH6 (diphthamine biosynthesis 6)
- PRSS55 (serine protease 55)
- ZNF770 (zinc finger protein 770)
